Pathway: procainamide pharmacodynamics pathway
Species: Rattus norvegicus
Database: Rat Genome Database Pathway Ontology annotations
Description: The pathway of procainamide-target interaction and of the biochemical or physiological responses to drug. The drug is a class Ia antiarrhythmic drug that can also elicit serious cytotoxic effects.  Genetic variations can cause differences in the response of the organism to the drug.
Identifier: PW:0001860
Parent terms: is a procainamide drug pathway
Evidence codes: ISO sequence orthology

Genes annotated directly: ISO from SMPDB (59):
- Atp1b4 (ATPase Na+/K+ transporting family member beta 4)
- Cacnb1 (calcium voltage-gated channel auxiliary subunit beta 1)
- Atp1b1 (ATPase Na+/K+ transporting subunit beta 1)
- Tnnt3 (troponin T3, fast skeletal type)
- Cacna1c (calcium voltage-gated channel subunit alpha1 C)
- Pln (phospholamban)
- Sntb2 (syntrophin, beta 2)
- Kcnj2 (potassium inwardly-rectifying channel, subfamily J, member 2)
- Atp1a4 (ATPase Na+/K+ transporting subunit alpha 4)
- Cacna2d2 (calcium voltage-gated channel auxiliary subunit alpha2delta 2)
- Kcnj11 (potassium inwardly-rectifying channel, subfamily J, member 11)
- Tnni2 (troponin I2, fast skeletal type)
- Atp1a1 (ATPase Na+/K+ transporting subunit alpha 1)
- Agtr1a (angiotensin II receptor, type 1a)
- Abcc8 (ATP binding cassette subfamily C member 8)
- Kcnj5 (potassium inwardly-rectifying channel, subfamily J, member 5)
- Scn5a (sodium voltage-gated channel alpha subunit 5)
- Atp1b3 (ATPase Na+/K+ transporting subunit beta 3)
- Kcnj4 (potassium inwardly-rectifying channel, subfamily J, member 4)
- Mylk (myosin light chain kinase)
- Cacna1h (calcium voltage-gated channel subunit alpha1 H)
- Dlg1 (discs large MAGUK scaffold protein 1)
- Calm1 (calmodulin 1)
- Atp2a2 (ATPase sarcoplasmic/endoplasmic reticulum Ca2+ transporting 2)
- Prkaca (protein kinase cAMP-activated catalytic subunit alpha)
- Tnnt1 (troponin T1, slow skeletal type)
- Atp1b2 (ATPase Na+/K+ transporting subunit beta 2)
- Kcne2 (potassium voltage-gated channel subfamily E regulatory subunit 2)
- Kcnq1 (potassium voltage-gated channel subfamily Q member 1)
- Atp1a2 (ATPase Na+/K+ transporting subunit alpha 2)
- Tpm1 (tropomyosin 1)
- Itpr1 (inositol 1,4,5-trisphosphate receptor, type 1)
- Prkar1a (protein kinase cAMP-dependent type I regulatory subunit alpha)
- Kcna5 (potassium voltage-gated channel subfamily A member 5)
- Tnni1 (troponin I1, slow skeletal type)
- Cacna1g (calcium voltage-gated channel subunit alpha1 G)
- Chrm2 (cholinergic receptor, muscarinic 2)
- Tnni3 (troponin I3, cardiac type)
- Tnnt2 (troponin T2, cardiac type)
- Tnnc1 (troponin C1, slow skeletal and cardiac type)
- Sntb1 (syntrophin, beta 1)
- Kcnk1 (potassium two pore domain channel subfamily K member 1)
- Fxyd2 (FXYD domain-containing ion transport regulator 2)
- Hcn4 (hyperpolarization activated cyclic nucleotide-gated potassium channel 4)
- Kcnh2 (potassium voltage-gated channel subfamily H member 2)
- Snta1 (syntrophin, alpha 1)
- Ryr2 (ryanodine receptor 2)
- Kcnj8 (potassium inwardly-rectifying channel, subfamily J, member 8)
- Tpm2 (tropomyosin 2)
- Kcnj3 (potassium inwardly-rectifying channel, subfamily J, member 3)
- Plcb1 (phospholipase C beta 1)
- Kcne1 (potassium voltage-gated channel subfamily E regulatory subunit 1)
- Kcnd3 (potassium voltage-gated channel subfamily D member 3)
- Kcnip2 (potassium voltage-gated channel interacting protein 2)
- Tnnc2 (troponin C2, fast skeletal type)
- Slc8a1 (solute carrier family 8 member A1)
- Atp1a3 (ATPase Na+/K+ transporting subunit alpha 3)
- Abcc9 (ATP binding cassette subfamily C member 9)
- Adrb1 (adrenoceptor beta 1)
